Organism: Homo sapiens
Source: Enrichr library Elsevier Pathway Collection
Set type: genes taking part in a curated pathway
Resource: http://www.transgene.ru/disease-pathways/

Genes (24):
- DNM1 (dynamin 1)
- ITGA6 (integrin subunit alpha 6)
- CD36 (CD36 molecule (CD36 blood group))
- IDE (insulin degrading enzyme)
- BACE1 (beta-secretase 1)
- AGER (advanced glycosylation end-product specific receptor)
- MME (membrane metalloendopeptidase)
- ECE1 (endothelin converting enzyme 1)
- VLDLR (very low density lipoprotein receptor)
- LGI3 (leucine rich repeat LGI family member 3)
- PLG (plasminogen)
- MMP9 (matrix metallopeptidase 9)
- ACE (angiotensin I converting enzyme)
- CHRNA7 (cholinergic receptor nicotinic alpha 7 subunit)
- LRP2 (LDL receptor related protein 2)
- LRP1 (LDL receptor related protein 1)
- CD47 (CD47 molecule)
- CLU (clusterin)
- A2M (alpha-2-macroglobulin)
- TF (transferrin)
- ITGB1 (integrin subunit beta 1)
- FPR2 (formyl peptide receptor 2)
- TFRC (transferrin receptor)
- APOE (apolipoprotein E)

Gene list: Amyloid beta Traffic and Degradation in Extracellular Matrix in Alzheimer's Disease
